Organism: Homo sapiens
Source: Gene Ontology annotations
Aspect: cellular component
Evidence codes: IDA direct assay

Genes annotated directly (2):
- HYAL1 (hyaluronidase 1): located in, IDA PMID:16900089
- HAS3 (hyaluronan synthase 3): located in, IDA PMID:16900089

GO term: hyaluranon cable
A cable structure, surrounding some cell types (e.g. proximal or bronchial tubular epithelial cells), and composed of hyaluranon (HA), a ubiquitous connective tissue glycosaminoglycan.
Identifier: GO:0036117
Synonyms: HA cable
Parent terms: is a cellular anatomical structure; part of extracellular region
